Regulon: HSF3 binding targets (part 2 of 2)
Species: Arabidopsis thaliana
Database: Plant Cistrome DAP-seq (O'Malley et al. 2016)
Family: HSF
Product: heat shock factor 3
GEO sample: GSM1925343
Assay: DAP-seq on PCR-amplified, unmethylated leaf genomic DNA
Peaks: 13425
Target rule: peak summit from 1,000 bp upstream to 200 bp downstream of the gene start

Genes with a peak near their start, continued:
AT1G56700, AT5G05230, PHYA, AT1G33680, AT4G15545, PIE1, AT3G02500, AT1G09640, KTI1, DFO, AT2G17975, AT5G27550, PTEN1, AT5G49555, ALMT12, ABCF2, ELC, AOP1, ERF13, CUL3B, VPS60.1, MOT1, EIP9, AT2G13630, AT5G40855,
AT1G31485, AT1G55660, AT1G72850, AT3G61720, WAK4, AT3G13525, AT3G46870, PDF2, AT4G02555, AT4G31985, AT2G35345, MPS1, PREP2, AT3G17020, AT3G53430, HSFA1D, AT3G62070, AT5G57300, AT2G25770, TDR1, AT1G66130, ABCI17, AT1G03730, AT4G28870, HVA22K,
PWP2, AT1G31150, AT2G37680, PUX1, AT5G39600, AT1G26510, SOB3, AT3G25550, AT1G20430, NRPB1, BUD2, OTP81, AT3G25099, AT4G21310, AT3G03080, AT3G13680, AT3G22090, AT3G11770, AT1G06750, AT5G03285, AT5G49334, PME1, AT5G53110, AT2G32090, STP7,
AT4G15670, CAD2, AT3G27860, AT4G16155, PUP12, AT4G34412, FADA, cpHsc70-1, AT5G16860, AT5G63290, AT1G05220, AT3G57730, AT5G37670, Hop3, SR30, DER2.1, AT1G13360, AT3G50620, AT2G15950, DRT111, AT4G32590, AT3G10750, AT1G42430, UBQ6, UGE2,
AT4G03945, AT4G36580, AT4G27885, AT4G34560, AT2G37900, PUR7, AT1G50740, AT5G15940, AT5G28320, AT1G73900, AT1G02300, RGLG1, AT5G63940, CRD1, STP11, AT5G39090, AT1G33415, AT1G61150, NIMIN-3, AT1G55230, AT5G56920, AT4G09150, CAD3, AT5G18420, AT4G18660,
VIN3, AT1G54650, AT3G28370, AT5G12940, ATG18G, WAVH2, AT1G72416, AT3G08600, BARD1, BSL2, LSM1B, AT4G19890, AT1G78210, MIR156h, UBP18, RD28, FNR1, ATE2, AT1G66300, AT5G60335, AT3G05602, AT1G14200, AT4G39880, AT5G12236, BAM1,
AT2G47950, AT5G27510, AT3G09750, AT2G17030, AtCDC48C, AT1G01910, CRK31, ftsh4, AT3G23910, AT1G77560, LCR53, CLE22, AT5G19870, ALMT9, XND1, AT1G20400, KUP7, XCT, SLP1, AT3G52050, AT2G36150, AT5G53680, AT1G17232, APY1, EARLI1,
HSP90.1, AT4G29905, AT4G29480, AT1G73040, AT4G08960, CRR1, AT3G04000, AT5G03900, IMS2, AT4G20340, IPP2, AT1G48095, CHL-CPN10, SHB1, AT3G47550, LAC11, AT1G24580, SYTD, AT3G20890, AT1G59800, ABCA9, AT5G08310, AT1G20816, AT1G24420, AT1G45545,
AT1G28306, DJ1C, TCP9, AT2G46787, FKBP15-2, AT1G51110, NOP10, TIM23-2, AT2G38025, AT4G35870, PIRL9, AT5G28920, HEME1, AT3G25640, AT2G47630, AT4G16720, AT4G39364, PM-ANT, AT2G41790, AT5G41380, PHT1;4, TOC159, AT4G28100, PMDH2, CNGC7,
PP2-B1, AT4G33490, AT3G01660, AT5G26730, AT1G07850, AT3G61105, ABCB21, AT5G54560, AT5G53490, NdhS, AT4G08097, XPO1B, AT5G19130, AT3G55573, AT1G08900, AGL105, AT1G08040, AT4G03135, AT5G44345, ATHXK4, PHB2, AT1G65220, SQN, AT3G12190, AT4G03130,
AT3G45430, AT2G16460, AT5G14210, AT4G15790, AT2G19920, AT3G16510, AT1G32030, AT3G61520, AT5G14030, ABCB6, SIP1A, AT2G41620, AT5G48570, AT5G18037, AT2G47710, AT2G27200, AT1G65295, AT4G16442, AT5G10050, ORG1, IDD2, AT1G45000, AT5G61990, AT1G30455, AT5G60963,
AT3G18310, AT1G75280, RH36, JAZ10, AT4G15930, STN8, AT5G59130, AT1G66510, AT4G30840, AT2G01600, AT1G09110, AT1G06900, TIM9, AGD4, EMB3141, AT5G10960, AT2G24040, AT1G31430, AT5G18340, AT4G06490, SKIP4, AT1G48190, HVA22C, RLP30, AT3G18900,
ARFA1F, AT4G08267, AT3G01360, RUS5, AT3G23940, MIR822, AT1G35660, AT4G03230, XRCC3, AT5G65750, CDC48, RAP, RCA, AT1G52870, TIM23-1, AT4G08455, AT1G20640, BZIP49, MLO5, MOS7, AT3G23660, BI1, CYP705A8, AT3G44716, AT1G26740,
TXR1, AT5G35475, AT1G50890, PCME, AT1G52860, ACO2, AT5G07330, AT1G56100, TAP46, AT2G03565, AT1G75340, AT2G27460, GR-RBP3, GA3, AT5G40100, AT5G13760, MEE49, AT2G23540, AT3G03070, AT1G77700, MES12, AT4G10780, MED19A, AT3G47070, GBF4,
AT2G16890, AT5G49000, MAC5B, RBL13, ZPR3, SEP2, AT3G10440, AT5G47570, AT4G31150, AT3G15920, GLA1, AT2G25610, AT5G01350, AT5G10605, AT2G28105, SGT1A, RALFL19, AT5G40405, AT3G45450, AT2G26780, ATSTE24, AT5G60590, AT5G49200, AT4G08869, AT2G38830,
CHX11, ENODL10, AT4G31695, AT1G29660, AT3G54085, AT5G44010, SKIP3, AT5G51055, NRPD7, SR45a, AT1G09730, ECT2, GSTU19, SR34b, CDC48B, AT5G42560, AT1G17600, AT2G18245, IQD3, PDCB5, AT3G09500, AT3G26130, AT1G10050, AT1G56555, LACS4,
AT3G52040, FAR4, DAZ3, AT2G27330, AAE18, AT1G16080, AT1G77550, AT3G29305, AT1G16840, EMB2754, AT5G08540, AT5G64160, CAX4, PnsB1, GDPD3, AT1G42710, RSW3, G6PD6, HIP1, AT5G61570, CYP71B8, IQD31, AT5G44850, CIPK7, AT5G05820,
PMI1, AT1G72960, AT3G46650, AT4G25730, CUTA, AT5G47306, AT1G13920, BOB1, AT3G03060, AT5G13880, AT4G20690, AT5G19729, AT5G23490, AT5G03010, BOR1, AT4G10420, APC7, AT3G45242, AT2G18970, AGL16, AT1G61190, AT5G19875, ATHSP22.0, AT3G49740, AT5G18980,
AT4G22740, AT2G37435, AGP13, AT5G10690, AT4G37022, AT5G46915, CYCB1;4, AT3G62280, AT5G22440, MEE50, PUP15, AT5G22600, AT1G28530, AT1G69020, REF6, PHB5, AT1G22830, UCL1, AT3G20690, AT4G19650, ENODL11, AT2G05752, ARFA1E, AT1G45230, LRX3,
GPX1, AT1G07500, iqd8, AT1G80690, AT5G51370, HSP60-3A, AT5G28690, FTSH12, PUB19, RIP5, FH6, AT4G33420, AT2G15900, AT4G15810, AT5G48440, HSP17.6II, AT2G30550, SAUR27, AT1G55460, GH9B7, SHA1, AT3G50520, AT5G37570, ARO2, AT2G33585,
AT3G10860, AT1G10590, AT3G29095, MAPKKK21, RP2, ZAT6, AT3G13780, AT2G13450, AT5G41760, RLK902, BSK8, AT2G21530, AT5G64950, AT4G35810, AT1G77880, AT3G06105, PDC2, LBD22, NFD6, CYP71B29, AT5G01445, AT5G18780, THA2, PSAG, AT1G04570,
AT3G03270, AT3G06220, PYD1, AT1G32375, CA1, EMP1, EIN4, AT3G51320, GFA2, AT2G35900, RGTA2, AT3G16760, AT2G20950, AT4G25390, AGO2, ENODL6, TPPC, AT4G31690, AT1G29040, AT5G25520, BZIP28, AT3G13845, AT2G23834, AT1G50000, AT4G17740,
AKR2, AT5G15805, UDG4, LIL3:2, PNP-A, AT2G20080, BZR1, AT1G77340, AT5G49210, HTB4, MNS3, AT3G47543, TCH4, AT2G19260, ASP4, AT5G63225, AT1G29780, AT5G51130, ACT7, PRF3, SK19, emb1417, AT4G03115, Phox2, AT1G49920,
PP2-A1, AT5G61180, SHOC1, AT3G27360, AT1G49790, NAC2, AT3G05550, AT1G55170, AT4G19070, AT1G78750, U2.2, AT2G34300, AT3G45443, AT1G16740, AT2G18721, CYP71B2, CYP96A11, Cpn60beta2, AT5G14350, AT3G58960, AT3G61390, AT5G09910, AT5G03440, AT5G06010, AT1G13880,
HDA15, AT1G22270, AT4G02650, MYB59, AT5G14460, AT-HSFB2B, AT1G28540, AT4G27890, AT3G03852, iPGAM2, AT2G45720, AT5G57310, AT2G07750, 4CL5, RNR1, AT2G27290, AT2G29520, AGD6, AT3G04640, AUD1, AT4G38500, AT3G52660, AT1G21722, AT2G32340, EXO70B2,
AT4G39520, HAM2, AT4G40042, CUL2, AT2G31480, PI4K GAMMA 4, AT4G11211, AT3G56720, AT3G46360, PANC, AT3G49330, AT2G26030, AT3G55570, DER2.2, AT5G13410, AT4G39230, AT2G29830, AT2G22400, AT3G17770, AtPOT1a, emb2444, NUDT24, AT2G20550, AT4G12710, AT3G55710,
CNGC16, AT5G60966, AT5G24740, AT2G43018, AT1G29250, MAP70-3, AT1G69350, scpl50, AT5G13620, AT1G10717, ROC1, AT5G37960, AT2G34460, AT4G29770, AT2G47380, AT1G71865, AT2G20142, AT3G10915, HMA2, AT5G65660, RAB7A, AT1G14300, XTH11, AT1G65190, AT5G43211,
USPL1, AT5G23930, emb2411, BTI2, UBC2, AT5G35740, AT5G12070, AT1G71470, SAUR26, GLR2.1, AT1G20065, DDB1A, AT1G26400, KCO3, MYB32, AT1G76820, AT2G27800, AT1G73480, MIRO3, ILL2, VDAC4, NAC016, RABE1b, TGA4, EMB2804,
HT1, TRN1, ANX2, AT4G03935, URED, AT3G46760, AT3G27870, SOBER1, AT1G11320, AT2G27580, AT1G69730, AT5G48775, NLP7, MPK12, ABCA11, SRF3, AT3G50695, AT1G55535, UBP2, AT1G49940, MIR399a, AT3G04525, VAMP726, TPS12, AT3G49720,
AT3G10439, AT5G66052, AT4G20920, AT5G45760, AT1G69480, AT1G61640, AT4G27840, AT3G10030, AT2G29810, MENG, AT1G16635, AT5G66816, NTMC2T6.1, AT3G18215, AT4G18090, MEE51, AT4G20980, AT2G36895, AT5G12400, DDI1, PUR ALPHA-1, PRP40C, GA2OX4, WDR55, AT3G43574,
SPR1, AT2G25355, AT1G19750, AT3G61210, AT1G12855, AT3G02832, OBP4, AT1G20460, ABCI19, AT4G11100, 5PTase12, AT5G11810, AT1G55290, HEMB1, AT1G76190, GUT1, AT3G18580, EER4, PAP19, AT3G30540, MYB65, QWRF9, AT5G64400, SCL33, PUX5,
ENODL7, AT2G29820, AT1G77620, AT1G03070, AT3G13190, AT5G17190, AT1G19140, AT5G02830, AT3G60470, PHT1;9, PTAC17, AT3G19274, AT4G34415, AT4G11450, AT4G27020, MEF21, RECQI1, AT2G29679, AT2G31620, AT4G04690, UNE1, AT4G03100, AT1G65010, CYP71B36, AT2G29590,
PUM8, YAK1, ATSERAT3;1, AT1G02952, HAG2, SKP2A, AT1G03640, AT1G67360, AT5G61140, AT5G03345, NAP12, AT1G66060, AT2G27340, AT5G57750, DVL21, AT5G06570, PEX7, AT5G55980, FUT12, SPPA, AT2G43630, WRKY32, SEC22, CYP704B1, MBF1C,
AT1G08400, LSU2, MTPA2, AT4G29680, AT1G75180, AT1G54215, AT1G21010, SDH8, AT5G38760, AT2G39420, AT4G03370, AT5G57120, AT1G23830, AT1G52820, AT5G03370, DIP2, RFO1, AT2G13273, SNL3, SVR7, EPR1, UPL2, NHX3, AT5G37667, AT5G25440,
PRD1, CYP72A8, VAMP724, AT5G41612, AT4G29580, AT1G66610, AT5G07410, AT1G01210, ARD1, AT5G03710, AT5G36230, TLP8, AT2G46600, AT1G04900, HSP21, AT4G12240, AT1G49250, AT5G64670, BT3, PUM7, AT4G33180, HDT4, AT3G22770, AT3G29010, RAB11c,
RLP44, MYB88, AT2G22241, AT1G30060, AT2G05580, ECA2, AT5G57210, ATRZ-1A, AT1G63980, AT3G15780, AT4G15715, WRKY58, AT4G16745, NAPRT1, DIC3, AT5G18130, MIR396b, AT1G31450, AT4G12410, AT3G10845, AT1G03230, AT1G67920, CHX2, AT3G29740, AT5G19930,
AT1G16290, EBS, AT5G33300, AT4G39870, RALFL22, AT3G07090, ACA8, PDF1.3, AT1G11100, AT1G67365, AT3G53910, QUL1, AT1G21281, AT5G60800, UGT71C2, KAPP, AT5G37130, RPS2, AT1G34570, HVT1, IPK2a, AT4G31805, BZO2H1, AT4G21192, AT1G73380,
AT5G04920, AT4G26390, SRF2, PGP10, AT2G45590, AT1G12850, AT4G15650, AT3G26510, AT1G13640, AT1G61097, AT1G76640, AT1G11880, AT1G04420, AT1G03743, AT5G52150, RS27A, PUP17, BETA-UP, AT3G10240, AT5G20736, AT5G55770, RPB5E, PREP1, PP2C52, AT3G19610,
AT1G19390, AT5G20225, AT1G67300, AT5G35631, AT3G14200, AT5G22390, AT1G67856, EICBP.B, AT4G28550, AT5G13890, AT5G47160, AT3G30230, AT2G46810, SDG2, AT3G27550, AT5G27490, SAP10, AT2G44130, ftsh10, AT2G31100, AT4G23930, AT2G43780, B160, AT5G54940, ROPGEF8,
XTH12, ESD4, AT1G44414, TIM13, AT5G10200, UBC1, AT3G43940, AT1G72810, RHM1, AT1G72760, PI4K GAMMA 7, AT1G49560, NEK6, SNRK2.3, AT2G33680, RTFL4, AT1G27620, UBC11, SNRK2.2, AT5G18210, AT4G29850, AT3G59490, AT1G60360, AT5G62730, NRP1,
NUDT12, AT5G06810, CDKC;1, AT5G15810, AT5G09940, AT1G48195, WIN2, AT5G63070, AT4G02425, GSTZ1, AT2G37240, RHD1, GSL04, AT1G64470, AT3G48240, SUVR4, AT5G11330, AT2G12557, MIR158a, SVL4, AT4G08210, AT3G22040, PFK4, AT4G36197, AT1G15850,
AT2G30615, HAP8, PIP1B, GPAT8, AT1G15330, XXT3, TPX1, MSH3, AT3G54970, AT5G02240, ZFP2, SDH2-2, ARP4A, AT5G51300, AT5G62200, RGP5, PSRP2, AT4G04190, AT4G31880, AT5G66470, AT3G58196, AT2G34840, AT1G15772, AT5G39471, NdhO,
BIOF, ATX1, AT3G44140, GAE2, AT4G09100, AT2G41410, AT2G37480, AT2G33205, AT1G50270, AT5G12090, ARP7, AT5G55380, AT5G57760, AT3G45880, NUP155, AT3G08960, AT2G43270, TRM11, PSBP-2, AT5G35460, SPDS3, PHB3, FC2, CHC1, AT1G63840,
AT3G01010, AT4G14290, BGLU10, DREB2A, AT1G61575, NEK4, MK, SDT, AT3G22910, AT5G57100, PIP2B, AT1G11730, PLA2-DELTA, ATOEP16-2, MGD2, AT2G31930, AT5G06130, AT3G17270, AT5G06280, AT1G19115, TIM17-1, AT1G19400, NPSN11, AT4G33905, CFM2,
BBX8, AT5G14560, AT2G36140, AT3G05327, HSP81-3, AT2G03130, AT3G09470, CCD1, AT2G42650, AT3G22510, BES1, PCNA2, UBC37, AT1G59675, DREB2B, TOC64-III, AT2G26970, VMA10, VSP2, AT3G03610, AT4G33670, AT5G16610, AT5G65740, PHT1;5, SEC8,
AT1G73750, AT3G63340, AT4G08910, AT1G66090, AT2G35310, AT5G04000, EB1C, STI, AT1G62085, AT5G51900, AT1G26640, AT5G57970, AT4G18400, AT4G20420, ELIP1, AT2G14900, AT1G04140, AT1G51410, AT3G16565, CSDP1, LCV3, EMF1, MSRB7, RPS17, GSTU2,
LLG2, FPS1, AT3G24517, AT3G45577, CLPR4, AT5G37460, WNK8, SPX1, AT2G43090, DRP4A, AT1G48570, AT5G43820, CYP71B4, AT4G25370, AT5G12110, AT5G28910, AT2G26850, DHAR2, AT2G30320, AT2G34040, AT5G06580, AT3G44700, EML3, AT2G20560, AT5G03406,
AT5G55900, AT5G11140, AT5G64180, AT5G11340, LHCB4.2, ATPI4K ALPHA, AT1G27610, PP2CG1, AT3G61389, AT3G62285, AT5G37480, AT1G59860, GER1, VPS46.2, AT5G52901, AT5G59250, AT5G09890, AT1G52590, RPH1, AGL17, UNE12, AT5G50136, GC1, CLPB3, AT5G15480,
AT3G22022, AT3G53990, AT2G20930, VIIIB, AT5G35640, AT5G03990, GSTU1, AT1G06250, WEE1, GolS2, AT3G44430, AT3G54940, AT5G43210, AT4G16900, ROF1, AT1G66080, AT3G05430, AT1G64260, FTSH6, RPL34, AT2G47200, AT5G02450, AT3G25011, LCV1, AT1G06070,
AT2G33660, DGAT3, AT5G25450, AT4G15690, AT3G26040, CCP1, AT3G53640, AT4G18220, emb1997, AT1G33230, CYCP1;1, AT3G26670, AT2G43500, AT3G15040, AT3G17400, AT1G69470, HAT3.1, emb1067, AT3G02790, AT3G02690, AT4G14345, AT2G34450, PLSP1, AT5G22791, MIR166c,
DL1E, AT5G25770, CFIM-25, WNK2, AT3G26147, LUG, AT1G07190, AT3G09340, AT3G51135, ERH3, ATS1, PDE345, AT1G02420, AT1G20240, AT4G34695, ENODL5, AT1G12790, AT5G04840, TOM2A, AT4G14272, AT4G21820, AT1G48840, AT4G26350, AT4G37660, PRP39,
PPDK, AT2G31440, AT1G78400, AT4G38560, AT3G43740, AT4G21105, AT5G66755, PGGT-I, AT2G32630, AT1G10330, AT1G31080, AT1G20225, AT1G32620, AT5G13130, RPL9, SWEET10, PSAT1, MEF19, ALY4, AT1G08845, AT1G35880, AT3G55700, AT3G58820, AT1G76740, AT3G01060,
AT1G64500, AT4G09647, AT3G51140, ALDH3I1, MPK9, AT4G19480, AT2G02780, GAPCP-2, AT2G20970, AT1G03746, WHY1, AT3G16040, UBQ1, AT4G00342, AT2G42360, RALF23, AT2G46308, AT3G12050, AT5G28262, AT1G28510, AT5G63830, AT1G18910, Hop2, PRN, BPC1,
AT5G19940, AT5G08420, TTL, MSRB8, NAC069, AT2G35360, CXE12, CYP704A2, AT5G11500, EXO70H4, PMSR4, AT3G10840, AT5G03445, AT1G10417, AT3G14740, AT5G42410, AT2G41233, TUA6, AT5G23380, AT3G54980, AT2G44710, GLR1.1, PSAF, AT5G13920, SBI1,
FKBP12, PIF4, AT2G01400, MGT7, AT5G10060, TAG1, MLH1, AT5G25280, AT3G24542, CYCB1;5, 2-Cys Prx B, VIP2, CML37, AT1G20925, MINE1, EMB2219, MIR828, AT5G10880, AT2G21550, AT1G56165, SBH1, LBD26, EMB2107, HDA08, AT2G20784,
AGL15, AT1G27300, AT3G13140, DDB1B, NUDT7, AT2G40360, AT5G37920, AT4G19160, AT4G37409, AT2G32350, PPT1, RPS4, AT1G68300, AT5G03705, AT3G27910, VIP3, BETA-OHASE 2, EIF2 ALPHA, AT5G58800, AT3G09430, UBC23, SK14, AT1G73740, EXO70H6, AT3G56580,
AT5G61190, RTFL15, DEG14, AT3G57810, AT2G35945, YSL4, PCNA1, AT2G10450, AT2G33200, AT3G20530, RALFL10, AT3G10250, AT5G19270, AT5G60260, TPK4, DGS1, AT4G27745, AT1G09690, NTMC2T5.2, AT1G28100, HSFB2A, AT5G09560, AT3G15518, AT4G02550, AT3G10035,
AT5G61630, DGAT2, AT2G26860, AT1G27280, PRXIIF, AT1G65230, RHA1, AT3G55900, AT1G70209, AT1G55800, TIL2, CDSP32, AT3G26370, AT1G41820, UBP26, AT5G06450, AT3G10820, AT5G52880, AT5G10400, CYP96A13, AT4G30460, AT3G26782, YAO, EMB2421, AT1G27480,
AT3G61010, AT2G35450, AT2G03770, STY2, AT4G05631, AT3G02360, ASN2, AT2G18780, CIPK12, AT2G20400, BGAL16, AT3G21120, AT5G57000, VAR1, GH9B13, AT4G39925, AT1G62850, AT3G57880, WR3, NRT1:2, ADF8, AT1G15860, AT2G38600, LHCA1, AT2G33300,
AT3G30705, HUA2, PGM2, AT3G61370, AT5G66090, CLV3, SCRL22, AT5G63710, MSH7, AT1G17130, AT2G30300, AT1G09910, AT4G04614, FdC2, PARG2, RLP4, AT5G42060, DTX1, AT1G16940, AT2G14880, AT3G03240, AT5G40382, AT5G50012, AT1G62510, AGO1,
LCAT3, AT4G16040, AT1G21050, BET10, AT4G20330, SYP31, AT1G59725, AT5G56700, SDG40, AT3G04410, AT5G24810, AT1G34320, AT1G76470, AT4G02740, AT1G80831, AT3G61180, AT4G08878, AT2G46910, ATPUP13, AT3G07480, EBF2, AT1G26800, AT4G23885, AT3G53668, XGD1,
AT4G17780, AT3G46070, AT3G22210, AT1G68630, AT4G36032, AT4G23580, AT5G03600, AT4G39290, AT1G57830, ESP3, HB20, MYB80, AT1G78790, EDA1, PAM68, AT1G56270, AT5G37290, AT5G53440, STS, AGL94, AT2G17970, AT3G01316, AT2G29360, MYB7, AT5G50460,
ISPF, AT3G44190, COG0212, AT5G25510, RALFL17, AT2G47210, NHX2, AT3G58193, AT5G26640, MCD1, KCS13, CMT3, AT2G34185, CDC6, AT5G52580, AT3G27100, EXO70B1, ACT3, AT5G40880, AT2G03821, AT5G44660, PGK, AT2G02148, AT5G22610, AT3G04220,
AT1G16230, AUG2, MO1, U6acat, UCNL, cpHsc70-2, AT5G02210, AT3G07568, AT2G44030, TMN7, SCY1, AT2G26110, AT1G69660, ASIL1, AT5G02385, AT3G02860, HSF A4A, UVH6, EMB2795, AT3G43420, AT1G28190, AT2G21510, AT2G25300, SOL1, AT1G08910,
EGY3, AT5G24313, AT2G32140, AT2G29600, AT3G07840, AT5G57460, AT5G13200, AT1G04300, AT3G05905, AT3G13430, AT1G65490, 5-FCL, AT1G58150, AT3G48237, AT1G63535, AT5G63200, TPP, MFDX2, ROPGEF9, KIN1, AT5G28465, AT5G47310, AT5G59900, OLEO1, AT4G19370,
CW7, AT5G42310, APO2, AT4G36988, AT3G61111, HMA3, VOZ2, AT4G09530, AT3G55470, SMC6A, SDH1-2, AT3G28140, AT5G39785, AT2G01740, FH19, AT3G62780, VPS54, CPNIFS, AT3G19300, LATE, MDO1, RHS16, PDCB1, AT5G35160, AT1G57650,
AT3G02560, AT5G28885, AT1G52810, AT5G25840, VCS, AT4G26488, FLA20, HPA1, AT3G46770, AT2G47370, AT1G01540, AT4G27930, AT2G44700, AT1G78190, AT2G35750, LHCB4.1, AT5G18475, AT5G37340, HSP17.4, PRXQ, AT4G25690, AT1G07020, AT5G38100, AT1G16560, RRS1,
AT5G52220, mtACP2, AT1G12411, AT3G45400, WUS, MIPS2, AT3G48070, CDT1A, AT1G48950, BAG5, FER2, AT1G15240, AT3G19690, AT5G23350, AT2G16030, RPL10B, AT1G60890, AT5G55893, AT4G13550, AIG2, AT1G78550, AT1G29730, AT5G14550, AT1G23030, AT3G06970,
AT2G35747, ATB' GAMMA, AT1G07070, SUS2, AT1G21529, AT2G37800, UP6
